synaptic vesicle
Homo sapiens, SynGO expert annotations, shown on human orthologs

Identifier: GO:0008021
Parent terms: under presynapse
Child terms with annotated genes: synaptic vesicle lumen (1); synaptic vesicle membrane (122)

Genes annotated directly (34):
- SNAPIN (SNAP associated protein): (Intact tissue, Antibody, Western blot, Biochemical fractionation) PMID 10195194
- SNAP29 (synaptosome associated protein 29): (Intact tissue, Antibody, Wide-field fluorescence, Western blot, Biochemical fractionation) PMID 11707603
- BRSK1 (BR serine/threonine kinase 1): (Intact tissue, Cultured neurons, Antibody, Electron Microscopy, Biochemical fractionation, Western blot) PMID 16630837
- PICK1 (protein interacting with PRKCA 1): (Intact tissue, Antibody, Electron Microscopy, Confocal) PMID 19071197
- AP2S1 (adaptor related protein complex 2 subunit sigma 1): (Intact tissue, none of the above, Biochemical fractionation, Mass-spectrometry) PMID 33376223
- AP3S1 (adaptor related protein complex 3 subunit sigma 1): (Intact tissue, none of the above, Biochemical fractionation, Mass-spectrometry) PMID 33376223
- DMXL2 (Dmx like 2): (Intact tissue, Cultured neurons, Antibody, Electron Microscopy, Western blot, Biochemical fractionation) PMID 11809763
- TRIM9 (tripartite motif containing 9): (Intact tissue, Non-neuronal tissue, Over-expression, Antibody, Western blot, Biochemical fractionation, IP + WB/MSMS) PMID 11524423
- AP3S2 (adaptor related protein complex 3 subunit sigma 2): (Intact tissue, none of the above, Biochemical fractionation, Mass-spectrometry) PMID 33376223
- PARK7 (Parkinsonism associated deglycase): (Intact tissue, Antibody, Genetic transformation, Electron Microscopy, Super resolution, Confocal) PMID 29386384
- SYNGR3 (synaptogyrin 3): (Intact tissue, Cultured neurons, Antibody, Microscopy, Western blot, Biochemical fractionation) PMID 14755516
- DNMBP (dynamin binding protein): (Intact tissue, Antibody, Electron Microscopy, Confocal) PMID 14506234
- BCL2L1 (BCL2 like 1): (Cultured neurons, Antibody, Electron Microscopy) PMID 23792689
- LAMP5 (lysosome associated membrane protein 5): (Intact tissue, Antibody, Electron Microscopy, Confocal, IP + WB/MSMS) PMID 27272053
- AP3M2 (adaptor related protein complex 3 subunit mu 2): (Intact tissue, none of the above, Biochemical fractionation, Mass-spectrometry) PMID 33376223
- EXOC4 (exocyst complex component 4): (Intact tissue, none of the above, Mass-spectrometry, Biochemical fractionation) PMID 17110340
- CALCRL (calcitonin receptor like receptor): (Intact tissue, Antibody, Electron Microscopy) PMID 17614212
- AP2A1 (adaptor related protein complex 2 subunit alpha 1): (Intact tissue, none of the above, Biochemical fractionation, Mass-spectrometry) PMID 33376223
- ATG9A (autophagy related 9A): (Intact tissue, none of the above, Mass-spectrometry, Biochemical fractionation) PMID 23622064
- UBE3A (ubiquitin protein ligase E3A): (Intact tissue, Antibody, Electron Microscopy) PMID 27339004
- VTI1A (vesicle transport through interaction with t-SNAREs 1A): (Intact tissue, Antibody, Electron Microscopy, Confocal) PMID 10908612
- VPS33B (VPS33B late endosome and lysosome associated): (Intact tissue, none of the above, Mass-spectrometry, Biochemical fractionation) PMID 17110340
- DGKI (diacylglycerol kinase iota): (Intact tissue, Antibody, Electron Microscopy) PMID 21119615
- WDR7 (WD repeat domain 7): (Intact tissue, Cultured neurons, Antibody, Electron Microscopy, Biochemical fractionation) PMID 12786944
- AP2A2 (adaptor related protein complex 2 subunit alpha 2): (Intact tissue, none of the above, Biochemical fractionation, Mass-spectrometry) PMID 33376223
- VPS45 (vacuolar protein sorting 45 homolog): (Intact tissue, none of the above, Biochemical fractionation) PMID 23622064
- MARCKSL1 (MARCKS like 1): (Intact tissue, Antibody, Western blot, Biochemical fractionation) PMID 8557647
- SEC22B (SEC22 homolog B, vesicle trafficking protein): (Intact tissue, none of the above, Mass-spectrometry, Biochemical fractionation) PMID 17110340
- PPFIA2 (PPFI scaffold protein A2): (Cultured neurons, Antibody, Electron Microscopy) PMID 11931740
- AP1B1 (adaptor related protein complex 1 subunit beta 1): (Intact tissue, none of the above, Mass-spectrometry) PMID 34736896
- AP2M1 (adaptor related protein complex 2 subunit mu 1): (Intact tissue, none of the above, Biochemical fractionation, Mass-spectrometry) PMID 33376223
- PDYN (prodynorphin): (Intact tissue, Antibody, Electron Microscopy) PMID 7911809
- STXBP5 (syntaxin binding protein 5): (Intact tissue, Antibody, Western blot, Mass-spectrometry, Biochemical fractionation) PMID 17110340
- AP2B1 (adaptor related protein complex 2 subunit beta 1): (Intact tissue, none of the above, Biochemical fractionation, Mass-spectrometry) PMID 33376223

Further genes annotated to more specific terms (120):
AMPH ANP32E ANXA5 ARPC2 ATM ATP6AP1 ATP6AP2 ATP6V0A1 ATP6V0A4 ATP6V0C ATP6V0D1 ATP6V0E2 ATP6V1A ATP6V1B1 ATP6V1B2 ATP6V1C1 ATP6V1D ATP6V1E1 ATP6V1F ATP6V1G1 ATP6V1G2 ATP6V1H ATP8A1 ATR BIN1
BTBD8 CDK16 CLCN3 CLTA CLTB CLTC CPLX3 DNAJC5 DNM1L DOC2A DOC2B DTNBP1 GAPDH GNAO1 GNB2 GNG7 GPR151 LAMP1 MAL2 OPRD1 OPRK1 OTOF PENK PHF24 PPT1
PRKN PTPRN2 RAB10 RAB11A RAB11B RAB14 RAB26 RAB27B RAB2A RAB35 RAB3A RAB3B RAB3C RAB4A RAB4B RAB5A RAB5B RAB5C RAB7A RAC1 RPH3A SCAMP1 SCAMP5 SGTA SH3GL2
SLC10A4 SLC17A5 SLC17A6 SLC17A7 SLC17A8 SLC18A2 SLC18A3 SLC22A2 SLC30A3 SLC32A1 SLC6A17 SLC6A2 SLC6A7 SLC6A9 SNCA STX12 STX16 STX1A STX6 STX7 SV2A SV2B SV2C SVOP SYN1
SYN2 SYN3 SYNGR1 SYNPR SYP SYPL1 SYT1 SYT11 SYT12 SYT2 SYT9 TAFA4 TMEM163 TMEM230 TPRG1L VAMP1 VAMP2 VAMP3 VAMP7 WFS1
